Organism: Mus musculus
Source: Mouse Genome Informatics, Mammalian Phenotype annotations of single-gene genotypes

Genes whose perturbation gives this phenotype (2):
- Akt2 (Akt serine/threonine kinase 2): Akt2<tm1Hem>/Akt2<tm1Hem> PMID:22275470
- Esr1 (estrogen receptor 1 (alpha)): Esr1<tm1Geog>/Esr1<tm1Geog> PMID:18339713

Phenotype: increased theca cell number
greater than normal numbers of cells in the sheath of stroma surrounding a secondary ovarian follicle
Identifier: MP:0009371
Synonyms: increased number of theca cells; increased number of thecal cells; increased thecal cell number
Parent terms: is a abnormal theca cell number
